Organism: Drosophila melanogaster
Source: FlyEnrichr library GO Biological Process GeneRIF Predicted zscore
Set type: genes predicted for the term from their co-expression with genes already linked to it

Genes (20):
- Cap-D2 (CAP-D2 condensin subunit)
- Cenp-C (Centromeric protein-C)
- Chro (Chromator)
- dx (deltex)
- Girdin (girdin)
- H (Hairless)
- hang (hangover)
- Ino80 (INO80 complex subunit)
- jumu (jumeau)
- Mi-2 (Mi-2)
- nito (spenito)
- Nup153 (Nucleoporin 153kD)
- Nup154 (Nucleoporin 154kD)
- Nup358 (Nucleoporin 358kD)
- pds5 (precocious dissociation of sisters 5)
- Polr2A (RNA polymerase II subunit A)
- pzg (putzig)
- Spc105R (Spc105-related)
- Sym (Symplekin)
- woc (without children)

Set: regulation of RNA stability (GO:0043487)
